Disease: speech disorder
Species: Homo sapiens
Database: GenCC gene-disease validity submissions
Identifier: MONDO:0004730

Genes (1):
- ATP2C2 (ATPase secretory pathway Ca2+ transporting 2): limited (autosomal dominant, PanelApp Australia) PMID:28440294 PMID:33864365
